Organism: Homo sapiens
Source: Harmonizome dataset DISEASES Text-mining Gene-Disease Association Evidence Scores
Set type: disease
Association: gene-disease associations from automated text-mining of biomedical literature
Measurement: association by text-mining

Genes (142):
- NMS (neuromedin S)
- TYR (tyrosinase)
- SEC23IP (SEC23 interacting protein)
- MLANA (melan-A)
- MIA (MIA SH3 domain containing)
- GNAQ (G protein subunit alpha q)
- G3BP2 (G3BP stress granule assembly factor 2)
- ABCB5 (ATP binding cassette subfamily B member 5)
- MITF (melanocyte inducing transcription factor)
- EBF3 (EBF transcription factor 3)
- HRAS (HRas proto-oncogene, GTPase)
- IFNA8 (interferon alpha 8)
- NRAS (NRAS proto-oncogene, GTPase)
- CDKN2A (cyclin dependent kinase inhibitor 2A)
- CEP43 (centrosomal protein 43)
- MANEA (mannosidase endo-alpha)
- DIS3 (DIS3 exosome endoribonuclease and 3'-5' exoribonuclease)
- KRAS (KRas proto-oncogene, GTPase)
- KRT9 (keratin 9)
- EFNA1 (ephrin A1)
- TP53 (tumor protein p53)
- NFKBIZ (NFKB inhibitor zeta)
- PXDN (peroxidasin)
- MCAM (melanoma cell adhesion molecule)
- MTAP (methylthioadenosine phosphorylase)
- USO1 (USO1 vesicle transport factor)
- NR1D1 (nuclear receptor subfamily 1 group D member 1)
- ALDH7A1 (aldehyde dehydrogenase 7 family member A1)
- PRAC1 (PRAC1 small nuclear protein)
- KISS1 (KiSS-1 metastasis suppressor)
- TCF21 (transcription factor 21)
- PDZD4 (PDZ domain containing 4)
- MCM4 (minichromosome maintenance complex component 4)
- FZD2 (frizzled class receptor 2)
- PMEL (premelanosome protein)
- KIT (KIT proto-oncogene, receptor tyrosine kinase)
- PGLYRP1 (peptidoglycan recognition protein 1)
- PLD1 (phospholipase D1)
- CASP3 (caspase 3)
- SH3GL1 (SH3 domain containing GRB2 like 1, endophilin A2)
- XPR1 (xenotropic and polytropic retrovirus receptor 1)
- MC1R (melanocortin 1 receptor)
- LGALS7B (galectin 7B)
- MCM3 (minichromosome maintenance complex component 3)
- HLA-A (major histocompatibility complex, class I, A)
- MIR191 (microRNA 191)
- S100B (S100 calcium binding protein B)
- TPD52 (tumor protein D52)
- WNT5A (Wnt family member 5A)
- TCF12 (transcription factor 12)
- PCNA (proliferating cell nuclear antigen)
- PROM1 (prominin 1)
- MMP16 (matrix metallopeptidase 16)
- VEGFC (vascular endothelial growth factor C)
- PDXK (pyridoxal kinase)
- TPRG1L (tumor protein p63 regulated 1 like)
- APAF1 (apoptotic peptidase activating factor 1)
- BCL2A1 (BCL2 related protein A1)
- CENPF (centromere protein F)
- CASP9 (caspase 9)
- NES (nestin)
- GRK1 (G protein-coupled receptor kinase 1)
- NLRP1 (NLR family pyrin domain containing 1)
- ACR (acrosin)
- MMP2 (matrix metallopeptidase 2)
- MYC (MYC proto-oncogene, bHLH transcription factor)
- CTSH (cathepsin H)
- BRAF (B-Raf proto-oncogene, serine/threonine kinase)
- FASLG (Fas ligand)
- KLK8 (kallikrein related peptidase 8)
- BAX (BCL2 associated X, apoptosis regulator)
- EHF (ETS homologous factor)
- AMFR (autocrine motility factor receptor)
- CD63 (CD63 molecule)
- ADAM9 (ADAM metallopeptidase domain 9)
- ANK1 (ankyrin 1)
- KRT15 (keratin 15)
- FGF2 (fibroblast growth factor 2)
- IL2 (interleukin 2)
- EBF1 (EBF transcription factor 1)
- MIB1 (MIB E3 ubiquitin protein ligase 1)
- PDCL (phosducin like)
- DMBT1 (deleted in malignant brain tumors 1)
- PTGS2 (prostaglandin-endoperoxide synthase 2)
- KIR2DL3 (killer cell immunoglobulin like receptor, two Ig domains and long cytoplasmic tail 3)
- CCND1 (cyclin D1)
- TFAP2A (transcription factor AP-2 alpha)
- CDH3 (cadherin 3)
- CD27 (CD27 molecule)
- PTTG1 (PTTG1 regulator of sister chromatid separation, securin)
- THBS1 (thrombospondin 1)
- AKT3 (AKT serine/threonine kinase 3)
- NGFR (nerve growth factor receptor)
- CDH2 (cadherin 2)
- MCRIP2 (MAPK regulated corepressor interacting protein 2)
- MVP (major vault protein)
- TMEM11 (transmembrane protein 11)
- CASP6 (caspase 6)
- RCVRN (recoverin)
- PLA2G6 (phospholipase A2 group VI)
- TERT (telomerase reverse transcriptase)
- IFNB1 (interferon beta 1)
- ICAM1 (intercellular adhesion molecule 1)
- KIR2DL1 (killer cell immunoglobulin like receptor, two Ig domains and long cytoplasmic tail 1)
- ITGB3 (integrin subunit beta 3)
- NMU (neuromedin U)
- AQP3 (aquaporin 3 (Gill blood group))
- FXYD5 (FXYD domain containing ion transport regulator 5)
- MCOLN1 (mucolipin TRP cation channel 1)
- JUP (junction plakoglobin)
- HLA-B (major histocompatibility complex, class I, B)
- ITGA6 (integrin subunit alpha 6)
- MMP9 (matrix metallopeptidase 9)
- ZNF135 (zinc finger protein 135)
- TYRP1 (tyrosinase related protein 1)
- GRM1 (glutamate metabotropic receptor 1)
- FGFR4 (fibroblast growth factor receptor 4)
- PDPN (podoplanin)
- ANKRD11 (ankyrin repeat domain 11)
- GSR (glutathione-disulfide reductase)
- GNA11 (G protein subunit alpha 11)
- KITLG (KIT ligand)
- CD68 (CD68 molecule)
- NQO1 (NAD(P)H quinone dehydrogenase 1)
- CTSC (cathepsin C)
- DSG3 (desmoglein 3)
- DSG1 (desmoglein 1)
- ITGA5 (integrin subunit alpha 5)
- ID1 (inhibitor of DNA binding 1)
- PTEN (phosphatase and tensin homolog)
- C1QBP (complement C1q binding protein)
- LYVE1 (lymphatic vessel endothelial hyaluronan receptor 1)
- EPHA2 (EPH receptor A2)
- DES (desmin)
- IRF4 (interferon regulatory factor 4)
- CTNNB1 (catenin beta 1)
- SEBOX (SEBOX homeobox)
- HLA-C (major histocompatibility complex, class I, C)
- CCND3 (cyclin D3)
- NLRP3 (NLR family pyrin domain containing 3)
- MET (MET proto-oncogene, receptor tyrosine kinase)
- CDC42 (cell division cycle 42)

Set: skin melanoma
A skin cancer that has_material_basis_in melanocytes. (Human Disease Ontology, DOID_8923)
